Organism: Rattus norvegicus
Source: miEAA, miRWalk GO mature

microRNAs (5):
- rno-miR-21-5p
- rno-miR-132-3p
- rno-miR-494-3p
- rno-let-7d-5p
- rno-miR-499-5p

microRNA set: GO0035176 social behavior
